Set: cyclase
Species: Homo sapiens
Database: Harmonizome dataset Phosphosite Textmining Biological Term Annotations
Set type: biological term
Association: protein-biological term associations by occurrence of biological term in abstracts of publications describing phosphosite on protein
Measurement: association by text-mining

Genes (105):
AANAT, ABCC9, ACACA, ADCY2, ADCY3, ADCY6, ADCY8, ADD1, ADORA2A, ADRA2A, ADRB2, AKT1, AQP2, ARHGEF7, ARRB1, ATF1, ATF2, BAD, CACNA1C, CAMK2A, CAV1, CLDN16, CREB1, CREM, CRHR1,
CUL5, DRD1, DRD2, ELK1, FYN, GFPT1, GJA1, GLP1R, GNAZ, GRIA1, GRK1, GRK2, GRM2, GSK3A, GSK3B, GUCY1A1, GUCY1B1, GUCY2C, GUCY2EP, HDAC8, KCNH2, KCNJ8, KCNMA1, LCP1, LRP6,
MAP2K1, MAPK1, MAPK14, MAPK3, MAPKAPK2, MC1R, MYLK, NOS3, NPR1, NPR2, NTRK1, NTRK2, OPRD1, OPRL1, OPRM1, PDE11A, PDE3A, PDE4A, PDE4B, PDE4C, PDE4D, PDE5A, PLIN1, PLN, PPP2R5D,
PRKAA1, PRKACA, PRKG1, PTGIR, PTK2, PTK2B, RAF1, RGS14, RGS16, RPS6KA1, RPS6KA5, SLC12A1, SLC12A3, SLC2A2, SLC6A4, SLC9A3, SNAPIN, SRC, SSTR3, STAT3, STK11, TBXA2R, TH, TP53, TRPC6,
TRPM8, TRPV1, TRPV4, VASP, VIPR1
